# regulation of cell-substrate adhesion

Organism: Sus scrofa
Source: Gene Ontology annotations
Aspect: biological process
Evidence codes: IBA biological aspect of ancestor; IEA electronic annotation

Any process that modulates the frequency, rate or extent of cell-substrate adhesion. Cell-substrate adhesion is the attachment of a cell to the underlying substrate via adhesion molecules.

Genes annotated directly (3):
- PKP2 (plakophilin 2): involved in, IEA
- SPOCK1 (SPARC (osteonectin), cwcv and kazal like domains proteoglycan 1): involved in, IBA
- THBS1 (thrombospondin 1): involved in, IEA

Further genes annotated to more specific terms (99):
- ABL1 (ABL proto-oncogene 1, non-receptor tyrosine kinase)
- ACER2 (alkaline ceramidase 2)
- ACTG1 (actin gamma 1)
- ADAM15 (ADAM metallopeptidase domain 15)
- ALOX15 (arachidonate 15-lipoxygenase)
- AP1AR (adaptor related protein complex 1 associated regulatory protein)
- APOD (apolipoprotein D)
- BST1 (bone marrow stromal cell antigen 1)
- CALR (calreticulin)
- CARMIL1 (capping protein regulator and myosin 1 linker 1)
- CASS4 (Cas scaffold protein family member 4)
- CCDC80 (coiled-coil domain containing 80)
- CCL25 (C-C motif chemokine ligand 25)
- CCL28 (C-C motif chemokine ligand 28)
- CD3E (CD3 epsilon subunit of T-cell receptor complex)
- CDC42 (cell division cycle 42)
- CDH13 (cadherin 13)
- CDK6 (cyclin dependent kinase 6)
- CDKN2A (cyclin dependent kinase inhibitor 2A)
- CIB1 (calcium and integrin binding 1)
- CRK (CRK proto-oncogene, adaptor protein)
- CRKL (CRK like proto-oncogene, adaptor protein)
- CUL5 (cullin 5)
- DAPK3 (death associated protein kinase 3)
- DLC1 (DLC1 Rho GTPase activating protein)
- DMTN (dematin actin binding protein)
- DOCK5 (dedicator of cytokinesis 5)
- DUSP22 (dual specificity phosphatase 22)
- DUSP3 (dual specificity phosphatase 3)
- ECM2 (extracellular matrix protein 2)
- EFEMP2 (EGF containing fibulin extracellular matrix protein 2)
- EFNA5 (ephrin A5)
- EMILIN1 (elastin microfibril interfacer 1)
- EMP2 (epithelial membrane protein 2)
- EPHA1 (EPH receptor A1)
- FERMT1 (FERM domain containing kindlin 1)
- FERMT2 (FERM domain containing kindlin 2)
- FN1 (fibronectin 1)
- FUT1 (fucosyltransferase 1 (H blood group))
- FZD7 (frizzled class receptor 7)
- GBP1 (guanylate binding protein 1)
- GDPD2 (glycerophosphodiester phosphodiesterase domain containing 2)
- GREM1 (gremlin 1, DAN family BMP antagonist)
- GSK3A (glycogen synthase kinase 3 alpha)
- HOXA7 (homeobox A7)
- HRG (histidine rich glycoprotein)
- IQSEC1 (IQ motif and Sec7 domain ArfGEF 1)
- ITGB1BP1 (integrin subunit beta 1 binding protein 1)
- JAG1 (jagged canonical Notch ligand 1)
- JAK2 (Janus kinase 2)
- JUP (junction plakoglobin)
- KANK1 (KN motif and ankyrin repeat domains 1)
- KDR (kinase insert domain receptor)
- LDB1 (LIM domain binding 1)
- LIMCH1 (LIM and calponin homology domains 1)
- LOC100152566 (N-acetyllactosaminide beta-1,6-N-acetylglucosaminyl-transferase)
- MACF1 (microtubule actin crosslinking factor 1)
- MDK (midkine)
- ME3 (malic enzyme 3)
- MELTF (melanotransferrin)
- MMP12 (matrix metallopeptidase 12)
- NEXMIF (neurite extension and migration factor)
- NOTCH1 (notch receptor 1)
- NRP1 (neuropilin 1)
- OLFM4 (olfactomedin 4)
- OSBPL3 (oxysterol binding protein like 3)
- P4HB (prolyl 4-hydroxylase subunit beta)
- PDGFB (platelet derived growth factor subunit B)
- PEAK1 (pseudopodium enriched atypical kinase 1)
- PHLDB2 (pleckstrin homology like domain family B member 2)
- PLEKHA2 (pleckstrin homology domain containing A2)
- PLET1 (placenta expressed transcript 1)
- PLPP3 (phospholipid phosphatase 3)
- PPM1F (protein phosphatase, Mg2+/Mn2+ dependent 1F)
- PRKCA (protein kinase C alpha)
- PTK2B (protein tyrosine kinase 2 beta)
- PTPRJ (protein tyrosine phosphatase receptor type J)
- RAB40C (RAB40C, member RAS oncogene family)
- RAC3 (Rac family small GTPase 3)
- RASA1 (RAS p21 protein activator 1)
- RHOA (ras homolog family member A)
- RHOD (ras homolog family member D)
- RNF7 (ring finger protein 7)
- RRAS (RAS related)
- SEMA3E (semaphorin 3E)
- SERPINE1 (serpin family E member 1)
- SKAP1 (src kinase associated phosphoprotein 1)
- STK4 (serine/threonine kinase 4)
- TACSTD2 (tumor associated calcium signal transducer 2)
- TEK (TEK receptor tyrosine kinase)
- TESK1 (testis associated actin remodelling kinase 1)
- THY1 (Thy-1 cell surface antigen)
- TRIOBP (TRIO and F-actin binding protein)
- TSC1 (TSC complex subunit 1)
- UNC13D (unc-13 homolog D)
- VCL (vinculin)
- VEGFA (vascular endothelial growth factor A)
- VIT (vitrin)
- WNT1 (Wnt family member 1)

Identifier: GO:0010810
Parent terms: is a regulation of cell adhesion
Regulates: regulates cell-substrate adhesion
Child terms with annotated genes: regulation of cell-matrix adhesion (64); positive regulation of cell-substrate adhesion (51); negative regulation of cell-substrate adhesion (34); regulation of substrate adhesion-dependent cell spreading (27); regulation of substrate-dependent cell migration, cell attachment to substrate (2)
